Organism: Canis lupus familiaris
Source: Gene Ontology annotations
Aspect: cellular component
Evidence codes: IEA electronic annotation

Genes annotated directly (2):
- GLI3 (GLI family zinc finger 3): part of, IEA
- SUFU (SUFU negative regulator of hedgehog signaling): part of, IEA

GO term: GLI-SUFU complex
A protein repressing GLI's transcription factor activity when SMO signaling is inactive. Upon ligand binding to the upstream receptor PTC (Patched) GLI dissociates from SUFU and activates transcription of hedgehog-target genes. In mammals it consists of SUFU and one of the GLI family proteins.
Identifier: GO:1990788
Parent terms: is a protein-containing complex; part of cytosol
